Organism: Homo sapiens
Source: ChEA3 tissue library, all tissues
Content: genes co-expressed with the factor in samples of this tissue

Co-expressed genes (300):
RP11-49P4.7, RP11-267J23.4, VIRMA, ZNF268, PPBPP2, RP11-578F21.9, GSTA6P, CBLN1, SCGB1C2, RP11-1180F24.1, DDX11L9, SCGB1C1, CABP5, TREML1, NAT8B, LYPD1, RP11-510I21.1, DDX11L2, LY6G6F, ACRBP, PTCRA, GP9, BEND2, PF4V1, PF4,
CMTM5, MPIG6B, GP6, CLEC1B, MAP3K7CL, AQP10, PPBP, SMIM5, DDX11L1, RGS10, NCBP2L, DDX11L10, RUFY1, CETP, PTP4A2P2, CAVIN2, SPX, RGS18, DAPP1, CXCR2P1, TUBB1, TRIM40, GRIK4, KIF28P, LIMS1,
E2F6P4, POU2F2, GRAP2, RP11-142C4.5, AKAP19, FKBP1B, TRBV7-5, MARCHF2, H2AC6, GP1BA, EPHA8, FXR2, FO538757.2, XXBAC-BPG32J3.20, GNG11, CFAP161, TMEM40, RAB27B, KLHDC10, SELP, LGALS12, GGTA1P, FRMD3, NT5C3A, GLYATL1P1,
ENKUR, ALOX12, PTCHD3P2, MIR1199, DDX11L16, MLH3, COX20P2, RP11-142C4.4, TXNL4A, SLFN14, MMD, P2RY12, SMOX, SPDYC, WHAMMP2, LIMS3, MAX, PTGS1, RP11-972K6.1, TRBV7-4, TMEM91, HSD17B3, AOC2, TMEM140, SCFD2,
AGBL5, UBXN11, NPM1P38, DAMA-236L13.19, TRAPPC4, TUBA8, FAXDC2, GASK1A, LY6G6D, PLA2G12A, HMGB1P4, ZNF185, ZC3H8, THEM5, CTD-3214H19.16, PDE6H, LSMEM1, AC004019.10, RRM2P3, PIP4P2, SH3BGRL2, RPL23AP7, RP3-370M22.8, GFI1B, ELOVL7,
RSU1, TRMT112P6, ANKRD55, CPNE5, TM6SF1, RP11-328L11.1, H3C10, CTSA, PTPN18, TLR5, MORC1, SUSD1, XK, TRAPPC1, PGRMC1, METTL21EP, PTOV1, NCOA4, ESAM, OST4, KALRN, MFAP3L, CARD19, ITGA2B, CAPN11,
PXT1, GTF2IP7, ILK, EMC3, UBE2A, DLG3, H1-6, MINDY1, KBTBD11-OT1, GP5, GPR55, TNFSF4, KIF2A, TUBA4A, GRB14, HBQ1, RPL36AP39, COX6A1P2, RGS6, COX6A1P3, PKHD1L1, LY6G6E, HACD4, UBE2F, ZNF236,
RP11-632K20.7, RPL38P1, UBE2Q2P1, DDX11L5, LY6H, RP11-203M5.6, AP000705.8, SLA2, SNAP23, RPS19BP1, PRKAR2B, ENTHD1, DYTN, JSRP1, ZKSCAN3, SMIM3, DDX11L8, PPP3CC, ASS1P1, PDZK1IP1, CTC-539A10.7, GRM3, EXOC1, ANKRD12, LEPROT,
TP53TG3D, EFHC2, CA2, RFC1, MPP1, IFT27, RD3L, RP11-544M22.13, SH3BGRL3, CDK10, TSPAN33, EFNA3, ANO7L1, HEXIM2, UBL4A, LAMTOR1, SNN, PRSS50, SBSPON, ARHGAP6, SOX12, ARPC1B, ITGB3, F13A1, NDUFAF4P3,
RAB31, NT5M, STMP1, PRUNE1, CCT6A3P, NMD3, PLAAT1, NXF3, RABGAP1L, GDAP1L1, TUBGCP2, LGALSL, AC156455.2, CCDC142, UGT2B28, ANKDD1B, SKAP2, CD226, PSTPIP2, DOK2, KRTAP5-7, GPX1, DNM3, RP11-15J10.8, CDKN2D,
LRRC32, AP003068.18, TSPAN5, TRPC2, ARHGAP33, TMSB4Y, CTD-2206G10.2, MFSD2B, YAF2, TMEM50A, CATSPER1, METTL22, EFCAB13, LIPC, MAP3K4, FERMT3, RAB4A, VEGFB, ZNF438, GLA, WBP2, ABLIM3, MFSD1, TLX3, WDR54,
RAB37, SPOCD1, CLDN22, DCLRE1A, FAM89B, LDLRAP1, H3P6, ZMYND12, DMAC1P1, ARPC3, ZNF382, CTD-2315A10.1, ARHGAP18, OR7E36P, SRSF11, HCFC1R1, ST3GAL3, LANCL3, RP11-603B24.1, SALL2, RAB32, NR2E3, ATOSB, UPF3AP3, RPS27P20

Transcription factor: ZGLP1 (zinc finger GATA like protein 1)
